COPS4
Homo sapiens, miEAA, miRTarBase mature

microRNAs (2):
- hsa-miR-382-5p
- hsa-miR-136-3p
